negative regulation of epithelial cell proliferation
Bos taurus, Gene Ontology annotations

Any process that stops, prevents or reduces the rate or extent of epithelial cell proliferation.

Identifier: GO:0050680
Synonyms: down regulation of epithelial cell proliferation; down-regulation of epithelial cell proliferation; downregulation of epithelial cell proliferation
Parent terms: is a negative regulation of cell population proliferation; is a regulation of epithelial cell proliferation
Regulates: negatively regulates epithelial cell proliferation
Child terms with annotated genes: negative regulation of endothelial cell proliferation (21); negative regulation of keratinocyte proliferation (3); negative regulation of mammary gland epithelial cell proliferation (1); negative regulation of epithelial cell proliferation involved in prostate gland development (1); negative regulation of sebum secreting cell proliferation (1); negative regulation of granulosa cell proliferation (1); negative regulation of epithelial cell proliferation involved in lung morphogenesis (1)
Aspect: biological process
Evidence codes: IEA electronic annotation; ISS sequence or structural similarity

Genes annotated directly (1):
- TGFB1 (transforming growth factor beta 1): involved in, IEA; ISS

Genes annotated directly: involved in, IEA (9):
A0AAF6ZDH4, CDC73, CDKN1C, DUSP10, EPPK1, GDF5, IL26, TINF2, TMIGD1

Genes annotated directly: involved in, ISS (6):
- CDKN2B (cyclin dependent kinase inhibitor 2B)
- DSC1 (desmocollin 1)
- KRT5 (keratin 5)
- MTSS1 (MTSS I-BAR domain containing 1)
- NKX3-1 (NK3 homeobox 1)
- TGFB2 (transforming growth factor beta 2)

Further genes annotated to more specific terms (28):
NGFR, ALOX5, KRIT1, ACVRL1, GDF2, LOC100126230, CAV1, MED1, ATP5F1A, SNAI2, SULF1, SYNJ2BP, ATP5IF1, GHRL, CNMD, BRCA2, CAV2, VASH1, APOE, FLT1, NFIB, PTPRM, THBS1, APOH, KLF9,
MMRN2, GATA6, CCL2
